Organism: Homo sapiens
Source: GeneSigDB
Tissue: Viral
Study organism: Human
Platform: Custom cDNA Array
Source paper: PMID 11573962, Table21

Genes (25):
- TNFRSF1B (TNF receptor superfamily member 1B)
- TRAF6 (TNF receptor associated factor 6)
- CASP7 (caspase 7)
- CASP6 (caspase 6)
- CASP1 (caspase 1)
- CASP5 (caspase 5)
- CASP4 (caspase 4)
- TRAF2 (TNF receptor associated factor 2)
- CRADD (CARD and death domain containing adaptor protein)
- CASP3 (caspase 3)
- BIRC2 (baculoviral IAP repeat containing 2)
- GAPDH (glyceraldehyde-3-phosphate dehydrogenase)
- TRAF5 (TNF receptor associated factor 5)
- ACTB (actin beta)
- DAXX (death domain associated protein)
- CASP9 (caspase 9)
- TNFRSF10B (TNF receptor superfamily member 10b)
- CASP2 (caspase 2)
- BIRC3 (baculoviral IAP repeat containing 3)
- CASP8 (caspase 8)
- CFLAR (CASP8 and FADD like apoptosis regulator)
- TRAF3 (TNF receptor associated factor 3)
- FAS (Fas cell surface death receptor)
- CASP10 (caspase 10)
- MAP3K14 (mitogen-activated protein kinase kinase kinase 14)

Signature: Viral_Sun01_27genes_Apoptosis-Related
TABLE 2. Expression Profile of Apoptosis-Related Genes in BC-2 Cells and Its Effect by MAP30 VLE  very low expression; LE  low expression; ME  moderate expression; HE  high expression
